Organism: Homo sapiens
Source: Enrichr library Rummagene signatures
Set type: gene sets mined from supplementary tables of open-access papers
Resource: https://rummagene.com/

Labelled up (606):
MRPL15, REV3L, CHID1, HNRNPUL1, AGPAT1, GNAI2, DCUN1D4, YY1AP1, GPT2, GTF2H2C_2, ARL5B, GFI1, TPCN2, RNF34, LMNA, IL17RB, NUMB, EXOG, CALD1, YTHDF2, FIGNL1, KIF20A, CLCN3, CAPRIN1, RASGRF2,
ECHDC1, RBMX, CYP7B1, FAM221A, BAIAP2, HNRNPC, SPAST, BTN2A1, DHFR2, GRINA, EMC1, SEC13, HYOU1, HSBP1L1, OPRD1, DROSHA, TDRP, NDRG1, GPBP1, PRKAA2, GLB1L2, SLC1A3, MCM8, ACOT7, TGIF2,
CLASRP, VAPB, KIRREL1, CTNND1, CD99L2, FJX1, ENC1, SLC47A1, RHOBTB3, MRE11, PNPLA2, BCORL1, ATE1, DALRD3, DUSP2, IGSF8, SLCO4A1, ELOVL5, TBC1D1, ZNF655, SUMF2, MYCBP2, KIF1B, TMEM132D, PAQR8,
DENND2B, CCNG1, MDN1, TGOLN2, HMOX2, STEAP3, QTRT2, PDP1, ALG13, MAL2, PLXNA3, EPHB4, GTF2H2, ZNF324B, DHFR, TTI1, PTBP1, SSR3, ZNF507, SLC23A2, SLC38A9, DAPK1, RTN3, SAR1A, MKX,
DPY19L3, RNF214, ZNF324, ANKMY1, ALG8, HUWE1, TMEM41B, HSD17B7, RACK1, SUCO, CCDC66, ACSL4, CAMKK2, ZRANB2, DDX3X, TKT, TTC1, ARAP3, ENKD1, SIPA1, EXOC3, POM121C, SMAD5, RPL7L1, PROSER2,
SDC1, LAMA1, SLC7A1, PPARGC1B, CNTRL, NRSN2, SRPK1, TBC1D24, CPNE1, ASNS, OPTN, SLC39A14, LRP4, FOXJ3, LCOR, FZD3, ATL3, HNRNPCL1, AQP11, SERBP1, SLC47A2, SOX3, PUM2, GTF2H2C, RAD51AP1,
MTAP, CREB5, ARSK, ARHGEF2, H2AC20, ADD2, PPM1K, CDC42BPA, PPP4R1, SLC25A32, TMEM185A, USP53, PSEN2, WASF3, ARL8B, HM13, RASSF1, ARHGEF26, CUX1, MKI67, OCLN, RHBDF2, MCM4, SLC30A5, TWNK,
PCID2, DCTN1, TM9SF3, UPF3A, UBIAD1, PHTF1, PRELID2, ANKHD1, LRP8, CHDH, GON4L, SPTAN1, BCL2L11, AMD1, DEDD, NAE1, ZNF445, EML6, TMA16, SLC35F2, CKAP5, GIPC1, ZNF664, DOCK7, OXCT1,
ATP9A, ARL13B, CAMK4, PTPA, ATP11A, ASPH, TWF1, PSPH, MRPS25, AK2, MAN2A2, TCF3, STK36, DTNA, JAM3, HNRNPH1, ACSL1, OTUD5, BTBD3, STAC, ESPL1, ZMPSTE24, THEM6, DBNDD2, H1-2,
RBPJ, H3C14, PUS1, ZC3H11A, BACE1, BUB3, SLC29A1, MSH2, HOOK2, OFD1, BEX3, HNRNPCL2, MTURN, PDZD4, RERE, ACLY, BTN2A3P, ZBTB7B, IFT122, TAF4B, RBL1, SUPT5H, GRSF1, IFITM10, SLC27A2,
B4GALT4, DAG1, HK2, ATF3, ORMDL1, ITGA7, TMTC3, UROS, TXNRD1, CELF1, PAQR3, ATP1A3, MIDEAS, DENND10, SLC16A10, BPTF, RNF38, PUS7L, EPHA2, CNOT9, DHCR7, DYNLT3, ADAT2, B3GALNT1, PAIP2B,
RNMT, PTPRF, PMS1, TOP1MT, RBM39, SF1, FBXO9, HDAC4, VAMP7, ECT2, VPS11, CTSC, TXLNA, TPBG, COMTD1, PCDHGB5, TRA2A, ARCN1, SLFN11, TTLL4, TMCO4, TLK2, FBXW8, POM121B, BCAP31,
H3C13, GPAA1, AP1B1, OMA1, ZIK1, HSP90AB1, SPIRE1, RPL27A, LRPPRC, RREB1, POMT1, BCAR1, EIF4G1, TPD52L2, ANKHD1-EIF4EBP3, ZNF532, MSRB3, REEP1, CDH24, ZBTB21, ARG2, TMEM201, DIAPH1, FOXN4, DCAF8,
SLC50A1, OAS3, CCT4, GCLC, CAMK2G, QSOX2, PSME3, C1QTNF1, GSTP1, ST3GAL3, MRPS27, CPSF7, SLFN13, GNG4, BRI3BP, ADAM15, USP48, TMPO, HLTF, SKA3, MIS12, RBBP8, EXO1, CTBP2, RNF2,
NKTR, KDM4B, ZFX, DFFA, CDCA7, WDR35, GLT8D1, PPP1R9A, NUDT13, RMP64, GPR173, GMPR2, SFXN4, NEDD4L, MEF2A, USP47, FLNB, MYD88, PCSK7, NCOR2, SPARC, FLNA, FAR1, ZC3H8, BCR,
SLC1A5, COL25A1, COPB1, ERGIC2, ARHGEF12, SKA1, SIPA1L2, CFL1, NAP1L1, GPR161, GMFB, ARF1, PLAT, GPS1, NSMCE4A, XRN1, EEF1A1P5, FADS1, ZNF790, KIF5C, PCMTD1, UBE2L5, PDHA1, SCAMP4, PDPN,
PCDHGC3, RAB6A, BROX, MCFD2, TPGS2, RASEF, SLC7A6, MERTK, LYPLA1, PLS1, BTN2A2, LSM14A, SMC2, QSER1, TAGLN2, KDSR, ELOVL7, PPP1R21, GAS2L3, LMAN1, CEP83, ORC4, ORC1, OPA1, TMEM120B,
PC, NPEPPS, TCF7L2, TCOF1, CCDC88A, ARHGAP4, EIF4G2, POM121, PLEKHA1, SYPL1, NCLN, YTHDC2, ATP7B, IRAK1, SCLY, RIF1, POGZ, NEU3, PPIP5K1, CUL2, ENTPD6, G3BP2, MORF4L2, ATP2C1, ZNF768,
SPON1, FAS, RYR2, ZNF652, KLC3, PDE9A, SLC4A7, ZNF180, RDH13, ATP2A2, ODF2, SLC6A11, GNPDA1, CD81, N4BP2L2, LRP5, CHORDC1, BCLAF1, MTARC2, KLHL8, SEPTIN2, NT5C, PCOLCE2, DST, MAP3K6,
HMGXB3, DNM1, GNL3, PIMREG, EPB41, R3HCC1L, UQCC1, HNRNPCL4, FANCL, IARS1, SETD5, RAB6C, PJA2, TFAM, ABHD6, H3C15, DOCK11, SUSD5, CCAR1, ATF7IP, XRCC4, GMPPA, PDIK1L, DNAJC18, ABCB9,
SEPTIN10, RAB6D, IFT80, ROCK2, ZFP2, ACIN1, TMEM177, ADGRL2, SFXN2, CLK1, SH3BP2, HELLS, POLA1, CCNH, WWC2, DMAC1, APC, AK4, MASTL, CYB5B, ANKRD28, SEMA4G, ZDHHC16, LRRC8A, ZFYVE9,
CDCA7L, PAICS, STAT1, HTR7, REST, MRPL19, BRPF1, FAM219B, RAB39A, VMA21, CAST, AK4P3, SWAP70, SC5D, SSR4, ILRUN, NELL2, HPS5, GPAM, CGREF1, CNOT12, PPHLN1, GPR180, RAPGEF1, SCMH1,
EEF1A1, THOC2, GAPVD1, ZC3H11B, TXNIP, ZFYVE27, SNX5, ADGRG6, EIF1AD, SNX19, SLC16A1, SAR1B, ZMYND11, MAP4, LTO1, ZNF667, UBE2L3, PTER, EIF3F, OSBPL9, MBTD1, TRNT1, SLC4A5, NUMA1, ATXN2L,
RAI14, MGMT, LCLAT1, ESRRB, ABCB8, COCH, SENP6, TP73, POFUT1, RELB, CD44, STC2, NHLRC2, DENND10P1, NDE1, CDH2, YTHDF3, SUGT1, AR, KLF15, HSP90AB3P, ATG9A, C5AR1, GCFC2, TEX264,
ARAP1, SLC3A2, SMARCA4, SKP2, MAGI3, LYAR

Set: PMC6926129-mmc1.xlsx-mRNA Tx Vs PO DE UP-Unnamed 1
Study: PMC6926129
